Organism: Xenopus tropicalis
Source: Gene Ontology annotations
Aspect: biological process
Evidence codes: ISS sequence or structural similarity

Genes annotated directly (1):
- zfp36l2 (ZFP36 ring finger protein-like 2): acts upstream of or within, ISS

GO term: somatic stem cell population maintenance
Any process by which an organism retains a population of somatic stem cells, undifferentiated cells in the embryo or adult which can undergo unlimited division and give rise to cell types of the body other than those of the germ-line.
Identifier: GO:0035019
Parent terms: is a stem cell population maintenance
